Organism: Canis lupus familiaris
Source: Gene Ontology annotations
Aspect: molecular function
Evidence codes: IBA biological aspect of ancestor; IEA electronic annotation

Genes annotated directly (1):
- UBA7: enables, IBA; IEA

GO term: ISG15 activating enzyme activity
Catalysis of the activation of the small ubiquitin-related modifier ISG15, through the formation of an ATP-dependent high-energy thiolester bond.
Identifier: GO:0019782
Parent terms: is a ubiquitin-like modifier activating enzyme activity
